PS(18:3(9Z,12Z,15Z)/20:4(5Z,8Z,11Z,14Z))
Homo sapiens, Harmonizome dataset HMDB Metabolites of Enzymes

Link: http://www.hmdb.ca/metabolites/HMDB12416
Set type: metabolite
Association: protein-metabolite associations by manual literature curation
Measurement: association by literature curation

Genes (39):
MFGE8, ATRX, ATP8A1, PIK3C2A, TRIP10, CPNE6, PTDSS1, PTDSS2, ANXA9, SERINC5, CXCL16, JMJD6, DGKA, CAVIN2, PISD, PLSCR1, SERINC4, MOGAT2, PLCD3, CAVIN3, PRKCA, PLSCR3, FNBP1L, DGKB, SCIN,
DGKG, PLA2G10, INPPL1, FNBP1, PLSCR2, PLA1A, SMPD4, CPNE1, PLSCR5, SERINC1, SCARB1, DGKD, PLSCR4, SMPD3
